Relations of Homo sapiens RIMS2 in curated interaction databases, through Pathway Commons

RIMS2 interacts with ABCA1 (HPRD) [PMID 16192289]; CACNA1S (HPRD) [PMID 14660679]; EGFR (IntAct/BioGRID) [PMID 27956147]; ESR2 (IntAct) [PMID 21182203]; FYN (IntAct) [PMID 17474147]; GRB2 (IntAct) [PMID 17474147]; LYN (BioGRID) [PMID 23503679]; MKRN2 (BioGRID) [PMID 32460013]; MYC (IntAct/BioGRID) [PMID 21150319]; NCK1 (IntAct) [PMID 17474147]; RAB27A (HPRD) [PMID 12578829]; RAB3A (HPRD) [PMID 12578829]; RAB3B (HPRD) [PMID 12578829]; RAB3C (HPRD) [PMID 12578829]; RAB3D (HPRD) [PMID 12578829]; RAB8A (HPRD) [PMID 12578829]; RABAC1 (HPRD) [PMID 10707984]; RAPGEF4 (BioGRID/HPRD) [PMID 11598134, 14660679]; RIMS3 (BioGRID) [PMID 33961781]; RPH3AL (HPRD) [PMID 10707984]; YWHAH (BioGRID/HPRD) [PMID 12871946].